central conducting lymphatic anomaly
Xenopus tropicalis, Alliance of Genome Resources disease annotations

A lymphatic system disease that is characterized by dysfunction of the thoracic duct or cisterna chyli, leading to a retrograde flux of lymphatic fluid or abnormal drainage of lymphatic fluid and that has material basis in heterozygous mutation in the EPHB4 gene on chromosome 7q22.

Identifier: DOID:0081030
Synonyms: central conduction lymphatic anomaly; HFASD; LMPHM7; lymphatic malformation 7; nonimmune hydrops fetalis and/or atrial septal defect
Parent terms: is a hereditary lymphedema; is a autosomal dominant disease; is a atrial heart septal defect; is a Hydrops Fetalis
Evidence codes: IEA electronic annotation

Associated genes (2):
- ephb4 (EPH receptor B4): implicated via orthology, IEA based on EPHB4 (Hsa)
- mdfic (MyoD family inhibitor domain containing): implicated via orthology, IEA based on Mdfic (Mmu)
